Organism: Rattus norvegicus
Source: Gene Ontology annotations
Aspect: biological process
Evidence codes: IEA electronic annotation; IEP expression pattern; ISO sequence orthology; ISS sequence or structural similarity

Genes annotated directly (6):
- E2f7 (E2F transcription factor 7): involved in, ISS; IEA; ISO
- Sox15 (SRY-box transcription factor 15): involved in, IEA; ISO
- E2f8 (E2F transcription factor 8): involved in, ISS; IEA; ISO
- Palld (palladin, cytoskeletal associated protein): involved in, IEP PMID:16481593
- Hand1 (heart and neural crest derivatives expressed 1): acts upstream of or within, ISO | involved in, ISS; ISO
- Plk4 (polo-like kinase 4): involved in, ISS; ISO

Genes annotated directly: acts upstream of or within, ISO (12):
Erf, Gjb5, Hectd1, Plg, Senp2, Cts7, Snai1, Cts8, Lif, Mdfi, Prdm1, Nr2f2

GO term: trophoblast giant cell differentiation
The process in which a relatively unspecialized cell acquires specialized features of a trophoblast giant cell of the placenta. Trophoblast giant cells are the cell of the placenta that line the maternal decidua.
Identifier: GO:0060707
Parent terms: is a cell differentiation involved in embryonic placenta development
